GO0071361 cellular response to ethanol
Rattus norvegicus, miEAA, miRWalk GO mature

microRNAs (1):
rno-miR-145-5p
